ZNF773 (zinc finger protein 773)
Homo sapiens, ChEA3 tissue library, pancreas

Content: genes co-expressed with the factor in samples of this tissue

Co-expressed genes (300):
DELEC1, REDIC1, RP11-646I6.3, RP11-484L7.2, NXNL2, TIGD1, TOGARAM1, PRDM7, ACSM2B, CNGB1, GOLGA2P11, PRDM14, RP11-203I2.2, MPP4, DNM1P46, ACSBG1, CTCFL, DYNAP, PLA2G4D, TMC2, ZPBP2, TEX35, CHRM5, HERC2P4, HTRA4,
DDHD1, RP11-455G16.1, ZNF19, RGR, GOLGA6L4, PDE6A, MSANTD1, SULT1C5P, HYDIN, RP11-111M22.2, ESRRB, SLC4A5, LINC02898, LECT2, CCDC30, FER1L5, INSL6, PRSS40A, KCNV1, ADGB, IRAK1BP1, KIF6, RP5-1063M23.3, VWA3B, LINC00680,
NPAP1P2, RP11-74M13.4, HYKK, CYSLTR1, ZNF675, LRRC74B, ITPRID1, ZC3H11D, GRM6, GYG2P1, RDH16, ZNF667, SLC1A6, ACBD7, TPTE2P2, AC004076.7, ACSM2A, ANKLE1, PLEKHD1, CDC20B, MC2R, XKR4, SPATA6L, WDPCP, CCDC27,
RP11-157L3.11, RP11-453N18.1, ASPA, CPN2, CRYBB2P1, RP11-216M21.1, ZNF493, ZNF788P, EFCAB6, UTS2B, ZNF519, NEDD4, ZNF44, GTF2IP7, ADGRD2, ZNF426, ACKR2, C1orf167, CFAP69, SIGLEC8, RD3, DMBT1L1, TOGARAM2, OLA1P3, IGFL4,
KLK2, RP11-307A17.2, B4GALNT2, CFAP92, KIAA2012, RP11-226E21.4, EEF1AKMT3, CYP1A2, RPL3L, PGBD2, SFTPB, GOLGA2P9, ZNF429, SPATA17, ZNF670-ZNF695, TEX9, NFX1, VNN3P, AC000367.1, SRARP, FAM47E, ZNF200, RP11-169L17.3, OPRM1, GALR1,
IRGM, EPS15P1, LDHAL6CP, RP11-504P24.3, CTD-2554C21.2, RP11-153M7.3, MYO15A, AL023806.1, EFCAB12, SLC2A5, CACNB4, XKR5, SLC24A2, TPH2, LRP2BP, RP5-1000K24.2, ABCA9, KHDC1, STK33, ASB3, FPGT-TNNI3K, NIM1K, CFAP54, RPS6KL1, C5orf63,
HTN1, AGBL1, RP11-551L14.4, WHAMMP3, GPR26, MGAT4C, TMEM192, RP11-9J18.1, RP11-98J23.1, LPO, CYP4A11, CYP4A22, CYP46A1, DNTTIP2, PARP15, GOLGA6L22, SPATA31A7, TECRL, AMD1P4, DPY19L2P2, ALG11, HLA-DQA1, POLR1HASP, CDH8, WHAMMP2,
ACADSB, HELB, CORIN, SLC22A25, SLC51A, SYNPO2L, IDO2, CHP2, KIR3DX1, TPM3P9, RP11-548K12.4, FAM169BP, FBXO24, PPP5D1P, KCNG4, GOLGA8R, PCDHA4, CSPG4P12, SGK3, TTC34, CHRNB4, ANKRD20A19P, RP11-308D16.2, KAT7, CTD-2206N4.4,
STRC, RP11-124L9.2, AKR1B15, KLHL33, TIMM23B, DNAAF4, MTRFR, BSND, NPAP1, OR7D2, MCF2L2, ZNF483, LHFPL5, MTO1, ERVW-1, SHISA9, SFXN2, SAG, ADH4, MARCKSL1P2, RP11-638I8.1, L2HGDH, SHC4, UGGT2, CCL16,
MAS1, CDKL5, DNM1P51, ZFR2, SIRPB1, CA15P2, TPRXL, DRC5, KYNU, RP1-274L7.4, ABCG5, PATE4, USP17L7, RP11-822E23.6, INO80C, POTEC, ATXN3, SLC47A2, SPATA31C1, FGF13, MED9, NTRK3, LILRB4, RP11-452D2.2, ZNF549,
AC024560.3, KLRD1, FAM241A, ARHGAP28, CYP8B1, DCDC1, RP11-10O17.1, CLN5, NPHP1, MDH1B, CYP4F8, CTD-2311M21.2, RP11-526D8.7, CYB5R4, SUCLG2P4, SRRM4, SLC22A8, PUS7L, SEPTIN7P2, NEGR1, HNRNPA1P54, FAM180B, GRAMD4P3, AC008072.1, GLIPR1L2,
CCDC125, ZNF470, ENPP6, FSIP2, TMEM212, EPPIN, FTO, ASB4, SCHIP1, C4orf36, PTCHD1, CECR7, RP11-12A20.7, SLC27A5, RYR3, C4BPB, TMEM45A, KCNB1, SIAH1, APOL4, CHMP1B2P, PDE12, MOBP, SLC14A2, SMG1P7
